decreased spleen red pulp amount
Mus musculus, Mouse Genome Informatics, Mammalian Phenotype annotations of single-gene genotypes

reduction in the quantity of the parenchymatous tissue network of the spleen that consists of loose plates or cords (sinuses) infiltrated with red blood cells where most of the blood filtration occurs and degenerate erythrocytes are removed from the circulation

Identifier: MP:0008477
Synonyms: decreased splenic red pulp; reduced spleen red pulp amount
Parent terms: is a abnormal spleen red pulp morphology

Genes whose perturbation gives this phenotype (12):
- Gata1 (GATA binding protein 1): Gata1<tm1Mym>/Gata1<+> PMID:9657742
- Ikzf1 (IKAROS family zinc finger 1): Ikzf1<tm1Kge>/Ikzf1<+> PMID:7585946
- Dkc1 (dyskeratosis congenita 1, dyskerin): Dkc1<tm1Ppp>/Y PMID:12522253
- Col10a1 (collagen, type X, alpha 1): Col10a1<tm1Bhr>/Col10a1<tm1Bhr> PMID:10811836
- Spi1 (Spi-1 proto-oncogene): Spi1<tm1Ram>/Spi1<tm1Ram> PMID:8896458
- Ggt1 (gamma-glutamyltransferase 1): Ggt1<dwg>/Ggt1<dwg>
- Trp53 (transformation related protein 53): Trp53<tm2Wahl>/Trp53<tm2Wahl> PMID:21724834
- Il10 (interleukin 10): Il10<tm1Cgn>/Il10<tm1Cgn> PMID:8402911
- Psmb10 (proteasome (prosome, macropain) subunit, beta type 10): Psmb10<Tub6>/Psmb10<Tub6> PMID:29654304
- Lyn (Lyn proto-oncogene, Src family tyrosine kinase): Lyn<tm1Ard>/Lyn<tm1Ard> PMID:11672542
- Gstk1 (glutathione S-transferase kappa 1): Gstk1<tm1Pgb>/Gstk1<tm1Pgb> PMID:21826057
- Asxl1 (ASXL transcriptional regulator 1): Asxl1<tm1.1Mjxu>/Asxl1<tm1.1Mjxu> PMID:24255920
